Organism: Homo sapiens
Source: Harmonizome dataset GeneSigDB Published Gene Signatures
Set type: PubMedID
Association: gene-PubMedID associations by PubMedID of publication reporting gene signature
Measurement: association by data aggregation

Genes (58):
CCN4 EPHB4 LOX IGF2R CSNK2A1 HNF4A L1CAM ADAR ERBB2 PTEN CDH1 MYCN TGFBI MLH1 WIF1 PLAU CASP3 RUNX3 TIMP3 DLX4 CDKN1A MMP1 FABP7 ENG MKI67
SNAI1 CCND1 CTNNB1 STAT5A SNAI2 DPYD CDKN1B TGFBR1 SERPINE1 TAB1 XRCC6 NLK EPHB2 SRC APC FZD1 TACSTD2 MSH6 SFRP1 PTGS2 SLC34A1 EGFR ETV4 RELA BCL2
AXIN1 FRAT1 MYC AXIN2 SMAD4 ENOSF1 HSF1 MED12L

Gene list: 17210682-Table2b
Study: PMID:17210682
Link: http://genesigdb.org/genesigdb/signaturedetail.jsp?signatureId=17210682-Table2b
